Relations of Homo sapiens DCAF6 in curated interaction databases, through Pathway Commons

DCAF6 interacts with ACACA (BioGRID) [PMID 22863883, 37689310]; ACACB (BioGRID) [PMID 37689310]; ACVR1 (BIND/BioGRID) [PMID 15761153, 36688959]; ADAMTS1 (BioGRID) [PMID 33961781]; ADAMTS8 (BioGRID) [PMID 37689310]; ADCY5 (BioGRID) [PMID 36688959]; ADCY6 (BioGRID) [PMID 36688959]; AGR2 (BioGRID) [PMID 30575818]; AIP (BioGRID) [PMID 37689310]; AKAP7 (BioGRID) [PMID 33961781]; AMBRA1 (BioGRID) [PMID 36688959]; AR (BioGRID/HPRD) [PMID 15784617, 28212551, 36688959]; ARFGAP2 (BioGRID) [PMID 33961781]; ARID1A (BioGRID) [PMID 36688959]; ARL6IP4 (BioGRID) [PMID 37689310]; ATP6V1G1 (BioGRID) [PMID 33961781]; B3GNT3 (BioGRID) [PMID 33961781]; BMP15 (IntAct/BioGRID) [PMID 26186194, 28514442, 33961781]; BMPR1B (BIND/HPRD) [PMID 15761153]; BRPF3 (BioGRID) [PMID 31753913]; C10orf88 (IntAct/BioGRID) [PMID 28514442, 33961781]; C1QTNF2 (IntAct/BioGRID) [PMID 26186194, 28514442, 33961781]; CA6 (BioGRID) [PMID 33961781]; CABP2 (BioGRID) [PMID 33961781, 36688959]; CABP4 (BioGRID) [PMID 33961781].
DCAF6 interacts with CALCA (BioGRID) [PMID 33961781]; CALML6 (BioGRID) [PMID 36688959]; CALN1 (IntAct/BioGRID) [PMID 28514442, 33961781, 36688959]; CAMK2B (BioGRID) [PMID 36688959]; CAMK4 (BioGRID) [PMID 36688959]; CBX2 (IntAct/BioGRID) [PMID 21282530]; CBX4 (BioGRID) [PMID 21282530, 36688959]; CCT5 (BioGRID) [PMID 37689310]; CDK4 (BioGRID) [PMID 33961781]; CDYL (BioGRID) [PMID 36688959]; CETN2 (BioGRID) [PMID 36688959]; CHD4 (BioGRID) [PMID 36688959]; CHD8 (BioGRID) [PMID 36688959]; CLIP4 (IntAct/BioGRID) [PMID 23414517, 36688959]; CLU (IntAct) [PMID 31413325]; COPS2 (BioGRID) [PMID 26186194, 33961781]; COPS3 (BioGRID) [PMID 33961781]; COPS6 (IntAct) [PMID 21145461]; COPS7A (BioGRID) [PMID 37689310]; COPS8 (BioGRID) [PMID 33961781]; CTBP1 (BioGRID) [PMID 36688959]; CTBP2 (BioGRID) [PMID 36688959]; CTSO (BioGRID) [PMID 33961781]; CUL4A (IntAct/BioGRID) [PMID 16949367, 16964240, 19295130, 21145461, 28212551, 31973889 and 3 more]; CUL4B (IntAct/BioGRID) [PMID 16949367, 21145461, 31973889, 33961781, 36688959].
DCAF6 interacts with DAB2 (BioGRID) [PMID 33961781]; DAPK1 (BioGRID) [PMID 36688959]; DCAF7 (BioGRID) [PMID 35831314]; DCAF8 (BioGRID) [PMID 35831314]; DCUN1D2 (BioGRID) [PMID 36688959]; DDA1 (BioGRID) [PMID 19295130, 37689310]; DDB1 (IntAct/DIP/BioGRID) [PMID 16949367, 16964240, 19966799, 28212551, 35271311, 35831314 and 2 more]; DDIT4 (BioGRID) [PMID 36688959]; DLG4 (BioGRID) [PMID 36688959]; DNAJB1 (IntAct/BioGRID) [PMID 28514442, 33961781]; DNM1 (BioGRID) [PMID 36688959]; DOCK8 (BioGRID) [PMID 36688959]; DQX1 (BioGRID) [PMID 33961781]; DSCR9 (IntAct) [PMID 35914814]; DSG1 (BioGRID) [PMID 37689310]; DSP (BioGRID) [PMID 37689310]; DUSP6 (BioGRID) [PMID 36688959]; ECHS1 (BioGRID) [PMID 36688959]; EEF1D (BioGRID) [PMID 33961781, 36688959]; EGR1 (BioGRID) [PMID 36688959]; EHMT2 (BioGRID) [PMID 36688959]; EIF3A (BioGRID) [PMID 35831314]; EIF3B (BioGRID) [PMID 35831314]; EIF3H (BioGRID) [PMID 35831314]; ERCC8 (BioGRID) [PMID 36688959].
DCAF6 interacts with FAHD2B (BioGRID) [PMID 33961781]; FKBP4 (BioGRID) [PMID 37689310]; FLNA (BioGRID) [PMID 36688959, 37689310]; FMNL3 (BioGRID) [PMID 33961781]; GAD1 (BioGRID) [PMID 36688959]; GALNS (BioGRID) [PMID 33961781]; GLMN (BioGRID) [PMID 37689310]; GMPS (BioGRID) [PMID 36688959]; GPI (BioGRID) [PMID 36688959]; GPS1 (BioGRID) [PMID 33961781]; GRB2 (BioGRID) [PMID 36688959]; GRIA1 (BioGRID) [PMID 36688959]; GRIN1 (BioGRID) [PMID 36688959]; GRM1 (BioGRID) [PMID 36688959]; GRWD1 (BioGRID) [PMID 36688959]; GSK3A (BioGRID) [PMID 36688959]; GTF2IRD1 (IntAct/BioGRID) [PMID 26275350]; H1-0 (BioGRID) [PMID 37689310]; H1-4 (BioGRID) [PMID 37689310]; HADHB (BioGRID) [PMID 35831314]; HMX3 (BioGRID) [PMID 36688959]; HNRNPL (BioGRID) [PMID 28611215]; HOXB13 (BioGRID) [PMID 36688959]; HS2ST1 (BioGRID) [PMID 33961781]; HSCB (IntAct) [PMID 24606901].
DCAF6 interacts with IKZF1 (BioGRID) [PMID 36688959]; ING1 (BioGRID) [PMID 33961781]; ITLN1 (BioGRID) [PMID 33961781]; JUN (IntAct) [PMID 25609649]; JUP (BioGRID) [PMID 37689310]; KAT5 (BioGRID) [PMID 36688959]; KCNB1 (BioGRID) [PMID 36688959]; KCNN2 (BioGRID) [PMID 36688959]; KCTD19 (BioGRID) [PMID 36688959]; KEAP1 (BioGRID) [PMID 36688959]; KLK3 (BioGRID) [PMID 36688959]; KPNA1 (BioGRID) [PMID 22863883, 36688959]; KPRP (BioGRID) [PMID 37689310]; KRT33B (BioGRID) [PMID 33961781]; KRT5 (BioGRID) [PMID 36688959]; LAMB1 (BioGRID) [PMID 36688959]; LGALS1 (BioGRID) [PMID 37689310]; LGALS7 (BioGRID) [PMID 37689310]; LGALS7B (BioGRID) [PMID 37689310]; LIMK1 (BioGRID) [PMID 36688959]; LOXL4 (BioGRID) [PMID 33961781]; LYPD6B (BioGRID) [PMID 33961781]; LYZL6 (BioGRID) [PMID 33961781]; MAGEA1 (IntAct/BioGRID) [PMID 26186194, 28514442, 33961781, 36688959]; MAGEA4 (IntAct/BioGRID) [PMID 26186194, 28514442, 33961781].
DCAF6 interacts with MAT1A (BioGRID) [PMID 36688959]; MBL2 (BioGRID) [PMID 36688959]; MDC1 (BioGRID) [PMID 36688959]; MDFI (IntAct/BioGRID) [PMID 32296183, 36688959]; MED1 (BioGRID) [PMID 36688959]; MOV10 (BioGRID) [PMID 22658674, 36688959]; MPC2 (BioGRID) [PMID 36688959]; MPZL1 (BioGRID) [PMID 36688959]; MSMB (BioGRID) [PMID 33961781]; MTA2 (BioGRID) [PMID 36688959]; MYH7 (BioGRID) [PMID 36688959]; MYL10 (BioGRID) [PMID 33961781]; MYO5C (BioGRID) [PMID 33961781]; NAE1 (BioGRID) [PMID 36688959]; NFATC1 (BioGRID) [PMID 36688959]; NFKBIA (BioGRID) [PMID 26186194]; NLK (BioGRID) [PMID 36688959]; NOS3 (BioGRID) [PMID 36688959]; NR2E1 (IntAct/BioGRID) [PMID 26186194, 28514442, 33961781, 36688959]; NR3C1 (BioGRID) [PMID 15784617, 36688959]; NRIP1 (BioGRID) [PMID 36688959]; NSUN5 (BioGRID) [PMID 36688959]; NTRK1 (BioGRID) [PMID 36688959]; NTRK2 (BioGRID) [PMID 36688959]; NUDCD2 (BioGRID) [PMID 37689310].
DCAF6 interacts with NUDCD3 (BioGRID) [PMID 37689310]; NUP85 (BioGRID) [PMID 36688959]; NXF1 (BioGRID) [PMID 22658674]; PC (BioGRID) [PMID 37689310]; PCCB (BioGRID) [PMID 37689310]; PCID2 (BioGRID) [PMID 36688959]; PCSK1 (BioGRID) [PMID 33961781]; PFDN1 (BioGRID) [PMID 33961781]; PFDN2 (BioGRID) [PMID 37689310]; PFDN4 (BioGRID) [PMID 37689310]; PFDN5 (BioGRID) [PMID 37689310]; PFDN6 (BioGRID) [PMID 37689310]; PHB1 (IntAct/BioGRID) [PMID 30021884]; PHIP (BioGRID) [PMID 36688959]; PHKG2 (BioGRID) [PMID 36688959]; PI4KA (BioGRID) [PMID 36688959]; PIGG (BioGRID) [PMID 36688959]; PIH1D1 (IntAct/BioGRID) [PMID 26186194, 28514442, 33961781, 37689310]; PLA2G2D (BioGRID) [PMID 33961781]; PLCB3 (BioGRID) [PMID 36688959]; PLD1 (BioGRID) [PMID 36688959]; PLP1 (BioGRID) [PMID 36688959]; PMM2 (BioGRID) [PMID 36688959]; PNOC (BioGRID) [PMID 33961781]; PPP2R2A (BioGRID) [PMID 37689310].
DCAF6 interacts with PYGL (BioGRID) [PMID 36688959]; RBM11 (BioGRID) [PMID 37689310]; RCSD1 (BioGRID) [PMID 36688959]; RFWD3 (BioGRID) [PMID 36688959]; RING1 (BioGRID) [PMID 36688959]; SCG2 (BioGRID) [PMID 33961781]; SCHIP1 (IntAct) [PMID 20195357]; SLC9A3 (BioGRID) [PMID 36688959]; SMAD2 (BIND) [PMID 15761153]; SMURF1 (BioGRID) [PMID 36688959]; SMURF2 (IntAct) [PMID 18157088]; SNX27 (BioGRID) [PMID 34315543]; SP1 (BioGRID) [PMID 17984071]; SPON2 (BioGRID) [PMID 36688959]; SRP14 (BioGRID) [PMID 33961781]; SRSF2 (BioGRID) [PMID 36688959]; SRSF7 (BioGRID) [PMID 37689310]; SUPT5H (HPRD) [PMID 16169070]; TCP1 (BioGRID) [PMID 37689310]; TENT5A (IntAct/BioGRID) [PMID 28514442, 33961781, 36688959]; TGFBR1 (BIND) [PMID 15761153]; TLE2 (BioGRID) [PMID 37689310]; TNNC2 (BioGRID) [PMID 33961781, 36688959]; TRIM25 (BioGRID) [PMID 29117863]; TRIM55 (BioGRID) [PMID 18157088, 36688959].
DCAF6 interacts with TRIM63 (IntAct/BioGRID) [PMID 18157088]; TRPV4 (BioGRID) [PMID 36688959]; TRPV6 (BioGRID) [PMID 36688959]; TTC4 (BioGRID) [PMID 37689310]; TXN (BioGRID) [PMID 37689310]; UBE2D3 (BioGRID) [PMID 36688959]; UBE2M (BioGRID) [PMID 28581483]; UBXN1 (BioGRID) [PMID 36688959]; UCK2 (BioGRID) [PMID 33961781]; USP9X (BioGRID) [PMID 22863883, 36688959]; VARS1 (BioGRID) [PMID 35831314]; VBP1 (BioGRID) [PMID 37689310]; VPS28 (IntAct/BioGRID) [PMID 26186194, 28514442, 33961781]; WDFY3 (IntAct/BioGRID) [PMID 28514442, 33961781]; WDR5 (BioGRID) [PMID 36688959]; WDTC1 (BioGRID) [PMID 36688959]; XPO1 (BioGRID) [PMID 36688959]; YAF2 (IntAct/BioGRID) [PMID 28514442, 33961781, 36688959]; ZFP30 (BioGRID) [PMID 36688959].
DCAF6 is in a complex with CUL4A (IntAct) [PMID 14681455, 15784617, 28212551]; CUL4B (IntAct) [PMID 14681455, 15784617, 28212551]; DDB1 (IntAct) [PMID 14681455, 15784617, 28212551]; RBX1 (IntAct) [PMID 14681455, 15784617, 28212551].